Llgl2
Mus musculus, miEAA, NPInter mature

microRNAs (16):
mmu-miR-16-1-3p mmu-miR-6353 mmu-miR-6342 mmu-miR-15a-3p mmu-miR-762 mmu-miR-195b mmu-miR-199b-3p mmu-miR-6419 mmu-miR-665-3p mmu-miR-195a-5p mmu-miR-6240 mmu-miR-15b-3p mmu-miR-1907 mmu-miR-199a-3p mmu-miR-322-3p mmu-miR-497a-5p
